Organism: Homo sapiens
Source: Harmonizome dataset GO Biological Process Annotations
Set type: biological process
Association: gene-biological process associations from curated gene annotations
Measurement: association by literature curation

Genes (29):
BMP4 BMP7 CITED2 CTNNB1 EYA1 FGF1 FGF10 FGF3 FGF8 FGFR1 FGFR4 FRS2 GDNF HAND2 HES1 HOXA11 HOXC11 HOXD11 ISL1 SHH SIX1 SPRY1 SULF1 TBX1 TBX5
WNT2 WNT2B WNT5A WT1

Gene list: regulation of organ formation
Any process that modulates the rate, frequency or extent of organ formation. Organ formation is the process pertaining to the initial formation of an organ from unspecified parts. The process begins with the specific processes that contribute to the appearance of the discrete structure, such as inductive events, and ends when the structural rudiment of the organ is recognizable, such as a condensation of mesenchymal cells into the organ rudiment. (Gene Ontology, GO_0003156)
Link: http://amigo.geneontology.org/amigo/term/GO:0003156
